mmu-miR-300-3p
Mus musculus, DIANA-TarBase v9

Targets supported by HITS-CLIP (2):
- Glipr2 (GLI pathogenesis-related 2)
- Usp32 (ubiquitin specific peptidase 32)
